negative regulation of establishment of protein localization to mitochondrion (GO:1903748)
Homo sapiens, miEAA, GO Annotations indirect mature

microRNAs (63):
hsa-miR-101-3p hsa-miR-103a-3p hsa-miR-107 hsa-miR-1202 hsa-miR-1238-3p hsa-miR-1283 hsa-miR-155-3p hsa-miR-15a-5p hsa-miR-15b-5p hsa-miR-16-5p hsa-miR-1910-5p hsa-miR-1915-5p hsa-miR-193b-3p hsa-miR-195-5p hsa-miR-205-5p hsa-miR-2276-3p hsa-miR-30a-5p hsa-miR-3157-3p hsa-miR-3174 hsa-miR-335-5p hsa-miR-34c-5p hsa-miR-3614-3p hsa-miR-3677-5p hsa-miR-3926 hsa-miR-3972
hsa-miR-424-5p hsa-miR-4282 hsa-miR-4312 hsa-miR-4317 hsa-miR-4527 hsa-miR-4667-3p hsa-miR-4772-3p hsa-miR-4793-5p hsa-miR-4796-3p hsa-miR-497-5p hsa-miR-5006-5p hsa-miR-518a-5p hsa-miR-520g-3p hsa-miR-520h hsa-miR-527 hsa-miR-548q hsa-miR-548s hsa-miR-5697 hsa-miR-582-5p hsa-miR-6072 hsa-miR-6073 hsa-miR-6503-5p hsa-miR-6504-3p hsa-miR-656-3p hsa-miR-670-3p
hsa-miR-6741-5p hsa-miR-6758-3p hsa-miR-6771-3p hsa-miR-6794-3p hsa-miR-6837-3p hsa-miR-6838-5p hsa-miR-6886-3p hsa-miR-6887-3p hsa-miR-6891-3p hsa-miR-8063 hsa-miR-874-3p hsa-miR-921 hsa-miR-938
